Transcription factor: ARGFX (arginine-fifty homeobox)
Species: Homo sapiens
Database: ChEA3 tissue library, retina
Content: genes co-expressed with the factor in samples of this tissue

Co-expressed genes (300):
G6PC1, HNRNPA3P4, HRH4, SLC36A3, LINC03042, AC110926.4, CTD-2132H18.5, DMBT1L1, LILRB5, MTND2P24, KLF17, GOLGA2P9, MTND1P11, SSX2B, HNRNPA1P73, RP11-15J23.1, TLX1, OR5I1, MTND2P21, CRTAM, OR52W1, GGT3P, TERB1, RP11-294C11.8, AKAP4,
HMGB1P32, HTR3A, BPIFA4P, NBPF6, LDLRAD1, SCGB2A2, MTCO1P48, OR10H3, OR10K2, ACSM3, AC004381.8, MTCO1P9, RP11-15B24.5, RP11-536C10.13, OR4C5, CTD-2613O8.1, AKR1B10P2, OR10G3, SLC15A1, MTND3P2, RP1-223H12.5, RP11-60C6.3, RP11-1109M24.14, SERPINA9, PYHIN5P,
GOLGA6L1, RP11-88L20.1, SLC36A2, RP1-130L23.1, TRBV7-3, WNT9B, C1orf105, GEMIN6, RAB6C-AS1, PTCHD1, CD300LD, FAM221B, GALNTL5, SFT2D3, UBE2L5, HSD3B1, PBOV1, SPATA31A7, CYP3A43, ANP32D, CDHR4, LRRC25, IZUMO2, PRR30, NLRP12,
IGHVII-44-3, OVCH1, MTND2P33, SSX1, HAMP, HNRNPA3P11, CSTL1, RGSL1, MTND1P14, GRAP2, RP11-548K12.2, OR7E115P, RP11-492D6.3, OR4K8P, SIGLEC11, UGT1A7, GAGE1, CCDC63, AC005086.2, RAET1E, KB-1980E6.2, HLA-DRB6, AC115115.4, RP11-177B4.1, IGHVII-30-43,
SPATA31G1, ADAM2, CXorf51B, RP11-30P21.2, GOLGA6A, AC098614.3, ALG1L2, FAM227B, LPO, TMEM52B, SCUBE2, RAD9B, TCAM1P, AC079325.6, KRTAP21-4P, OR1L8, TRIM72, CFAP97D1, POLR1G, CYP2A13, BTBD7P1, ZNF345, MTND5P19, MUC2, RPS2P45,
SPACA7, KRT42P, TRPC6P1, F9, NUTM1, PRSS40A, OR52E8, POU2AF3, AC092933.4, RPL34P3, OR52A1, CYP2A6, RP11-726G23.12, BAGE2, FOXI2, ACSM5, ADAM18, SPDYE22P, ADIPOQ, OR4C7P, TRPV6, COLEC10, AC131263.1, RP11-432M8.5, FAM110D,
AXDND1, DDX3P3, MTCYBP3, RP5-905H7.7, CTB-23I7.1, MTND5P7, RP11-403F21.4, KRTAP6-3, MTND3P3, POTEI, RP11-797H7.1, PATL2, RPS6P20, MTND6P20, AC019109.1, SPMIP11, ERP27, EXD1, AC092162.2, STOML1, MS4A8, SPIN2A, RP11-353N4.5, GFRAL, RP11-16E18.1,
KRT126P, GOLGA8IP, CCL16, GGT5, NR1H4, SNX29P2, OR1J1, AC093166.3, EXOC3L2, OR4A2P, AC027612.6, COL6A4P1, RP11-467J12.4, MRPS17P1, MTCYBP11, MTND3P25, BEND2, OR2M7, ITPRID1, ANTXRL, LPAR5, RP11-652G5.1, RP3-499B10.3, CLPS, LRRC37A11P,
NCF1, C8orf74, TNFSF14, AC015922.5, TSGA13, MCTP2, AC073657.1, SLC2A9, TRIM66, GHRHR, MIXL1, AC007347.1, HAP1, CASP5, RPL21P135, RP1-190J20.2, VN2R3P, MTCO3P5, RP11-693N9.2, MAGEA11, AC090154.1, DRC7, RP11-77H9.1, DNM1P34, MTND6P2,
PIPSL, SPIB, PTRH1, UBTFL11, LRRC69, RP11-466F5.6, ACTG1P17, CASP1P2, IQCF1, GRID1, CRIPTO3, ZNF440, ZNF479, LL22NC03-80A10.11, MTCO2P9, SLC28A2, RP11-570L14.1, SLC5A1, TRIM31, CCR4, MTND4P23, KLK4, RP11-760D2.13, USP29, VENTXP4,
LECT2, MTND4P26, RP11-98P2.1, FTLP6, ADCY4, MARK2P4, C11orf40, RP11-526D8.7, OTOG, MTND4LP17, A1CF, DEFB129, TBC1D21, GOLGA6L2, AC010967.1, OR6C64P, RP11-461G12.2, AICDA, BP-2189O9.2, CIBAR1P2, C8A, CIROZ, KIR2DS2, IQCJ, SPATA31C1,
MTND4P24, SLC7A9, NPAP1P2, MTND2P22, RP5-859M6.1, APOC4-APOC2, OTUD6A, SERPINB4, RP11-226P1.1, OR1J4, MTND4P30, CAGE1, OR52P2P, ASGR2, CCNYL2, SPZ1, LDHBP1, ABCC6P2, RP11-12A20.7, GABRA2, RP11-1016B18.1, USP9YP4, DENND2C, FAM182B, TRPC2
